Organism: Danio rerio
Source: Alliance of Genome Resources disease annotations
Evidence codes: IEA electronic annotation

Associated genes (1):
- clxn (calaxin): implicated via orthology, IEA based on CLXN (Hsa)

Disease: primary ciliary dyskinesia 53
A primary ciliary dyskinesia characterized by randomization of the left-right body asymmetry and respiratory symptoms that has material basis in homozygous mutation in the CLXN gene on chromosome 8q11.
Identifier: DOID:0070766
Synonyms: CILD53
Parent terms: is a autosomal recessive disease; is a primary ciliary dyskinesia
